Organism: Homo sapiens
Source: Rat Genome Database disease ontology annotations
Evidence codes: IAGP association of genotype and phenotype

Genes annotated directly (1):
- FBN1 (fibrillin 1): IAGP from ClinVar; IAGP from OMIM; IAGP from ClinVar PMID:10464652; 29 more

Disease: geleophysic dysplasia 2
A geleophysic dysplasia that has material basis in heterozygous mutation in exon 41 or 42 of the FBN1 gene on chromosome 15q21.1.
Identifier: DOID:0111726
Synonyms: GPHYSD2
Parent terms: is a autosomal dominant disease; is a geleophysic dysplasia
